Organism: Homo sapiens
Source: Harmonizome dataset HPO Gene-Disease Associations
Set type: phenotype
Association: gene-phenotype associations by mapping disease genes to disease phenotypes
Measurement: association by data aggregation

Genes (24):
- CTNNB1 (catenin beta 1)
- THPO (thrombopoietin)
- MPL (MPL proto-oncogene, thrombopoietin receptor)
- TSC2 (TSC complex subunit 2)
- SH2B3 (SH2B adaptor protein 3)
- PRTN3 (proteinase 3)
- WAS (WASP actin nucleation promoting factor)
- WIPF1 (WAS/WASL interacting protein family member 1)
- MLX (MAX dimerization protein MLX)
- PTPN22 (protein tyrosine phosphatase non-receptor type 22)
- TP53 (tumor protein p53)
- CALR (calreticulin)
- MYH7 (myosin heavy chain 7)
- JAK2 (Janus kinase 2)
- TNFRSF1A (TNF receptor superfamily member 1A)
- MEFV (MEFV innate immunity regulator, pyrin)
- CTLA4 (cytotoxic T-lymphocyte associated protein 4)
- TSC1 (TSC complex subunit 1)
- IL12B (interleukin 12B)
- SCN4A (sodium voltage-gated channel alpha subunit 4)
- APC (APC regulator of Wnt signaling pathway)
- HLA-DPB1 (major histocompatibility complex, class II, DP beta 1)
- HLA-B (major histocompatibility complex, class I, B)
- TET2 (tet methylcytosine dioxygenase 2)

Set: chest pain
An unpleasant sensation characterized by physical discomfort (such as pricking, throbbing, or aching) localized to the chest. (Human Phenotype Ontology, HP_0100749)
Link: http://compbio.charite.de/hpoweb/showterm?id=HP:0100749
